phosphatidylethanolamine:Kdo2-lipid A phosphoethanolamine transferase activity
Escherichia coli K-12, Gene Ontology annotations

Catalysis of the reaction: Kdo2-lipid A + phosphatidylethanolamine = phosphoethanolamine-Kdo2-lipid A + diacylglycerol.

Identifier: GO:0043838
Parent terms: is a phosphotransferase activity, for other substituted phosphate groups
Aspect: molecular function
Evidence codes: IBA biological aspect of ancestor; IDA direct assay

Genes annotated directly (1):
- eptB (phosphoethanolamine transferase EptB): enables, IDA PMID:15795227; IBA
